Organism: Homo sapiens
Source: ChEA3 tissue library, heart
Content: genes co-expressed with the factor in samples of this tissue

Co-expressed genes (300):
RPGRIP1L, CLTC, NAA35, SLC30A6, AASDH, XRN2, TTC3, RPS6KC1, ZFYVE9, PIK3C3, APAF1, CD2AP, SRBD1, MAN1A2, ZBTB24, KLHL9, TOPORS, ZNF836, DOCK7, ZNF669, LDAH, ADAM10, TAF1B, UBXN7, PRPF40A,
ESCO1, LRP6, IREB2, SMARCAD1, RAD54B, PWWP2A, SDAD1, UBA6, WDR43, FBXO22, ZMYM1, ZW10, TCF12, SMC6, CMTR2, ZNF146, CEP162, HAUS6, BLOC1S5, ICE1, MIS18BP1, ZKSCAN5, ARFGEF1, TP53BP1, MIB1,
AP3B1, NCBP1, NOC3L, DHX40, TNKS2, RALGPS2, ZNF329, TTC17, NSD3, S100PBP, MAP3K7, PRKCI, SEC24A, TMEM184C, TNPO1, PALS1, ZUP1, TMTC3, ZRANB3, TGFBR1, CSNK1G3, OSBPL8, ZFP82, ZNF627, ATF2,
FMNL2, ZNF623, KIAA1586, ARID4B, KIAA0753, POFUT3, BAG4, NUDT21, TRIM37, ZSCAN12, THUMPD1, CLHC1, WDR11, RARS1, SPICE1, SMAD2, DDX31, MAN2A1, SPTLC2, PIK3R4, RBAK, VPS54, PRRC1, ERI1, SIKE1,
NEDD1, GTF2H3, DCAF13, WWC2, ZFP62, SF3B1, WDR75, GXYLT1, SKIL, AGPS, SRPK2, ZFP37, UBTD2, ZNF451, ICE2, YEATS2, ZBTB33, MSH3, SRPK1, BBX, MED23, SUDS3, C1GALT1, NUDCD1, ASCC3,
ZNF84, MAGI3, EXTL2, ZNF215, SMAD5, TPR, GFPT1, GMPS, TPP2, TOPBP1, GDI2, RBBP9, ZNF551, NBN, METTL8, WDR48, UTP14C, WDFY1, ZNF614, ZNF749, LARS1, WDR19, ZMYM4, MAPK8, GMFB,
TAF2, ZNF737, USP32, VPS41, VIRMA, SEC23IP, TRMT11, TMX1, ZNF281, EXOC5, ZNF12, ZNF286A, ETAA1, ZSCAN29, EML4, PMS1, DDX50, ZNF510, RLF, SS18, CNOT7, BTBD7, DDX20, GPR180, ADAT2,
TLK1, VHL, VPS4B, MEX3C, ACACA, NUP205, ZNF841, HNRNPLL, INVS, DDX52, SUV39H2, PHAX, AHCTF1, ZNF644, XPO1, SENP5, RMND1, DZIP1, CWC22, NUFIP2, PPAT, BBS7, SLC71A1, AKAP10, RANBP2,
PPIL4, RNF170, SLC37A3, PHF20, ZNF268, LPIN2, USP9X, PPP4R3A, SELENOI, WAPL, GPALPP1, URI1, COA7, ZNF138, PRPF39, ACTR8, RFX3, CEP170, COG6, DYNC2H1, SUCO, WDCP, TNKS, TMEM135, BLTP3B,
CCDC15, ZNF426, PGM3, XRCC5, UGGT1, MALT1, USP8, CEP290, CKAP5, TMED8, GSTCD, TMEM181, ZIK1, PDCL, ARL6IP1, SFXN1, GMCL1, INTS2, MTMR2, ETNK1, APPBP2, FIGNL1, ZNF823, ZBED4, SLC5A3,
PGM2L1, GEN1, PALS2, CEP57, ATMIN, UHRF2, EXOSC3, PPP4R1, BUB3, PANK3, SPTY2D1, PGBD1, ZNF35, ZNF432, CEPT1, RARS2, SOCS4, SKIC3, CHD1L, WDR35, ALG6, RAPGEF6, WDR5B, YES1, U2SURP,
GNAQ, DHX8, GTF3C3, RYK, ARL6, TMEM39A, ZNF195, ZBTB34, VMA21, SUZ12, ZNF443, IARS1, SRD5A1, FANCB, VEZT, CCDC14, ENAH, SPATA7, ZNF28, CENPC, PDS5B, FSBP, THAP12, RTKN2, ZNF606

Transcription factor: ZNF616 (zinc finger protein 616)
